# OCI-AML2

Organism: Homo sapiens
Source: Enrichr library DepMap WG CRISPR Screens Sanger CellLines 2019
Set type: genes whose CRISPR knockout reduces the fitness of a cancer cell line
Resource: https://depmap.org/

Genes (492):
SCO2, ZC3H4, DPP9, ZNF217, NASP, MRPS23, AHCY, BCS1L, GPX4, MRPL24, FTSJ3, WDR24, NSMCE2, SPI1, MED16, CXXC1, NOP9, GET4, KRT86, FASTKD5, PFN1, KAT7, MBTPS2, CEP55, NDC1,
IRF2BP2, ACIN1, VPS72, TAF13, CDK6, KATNB1, SGF29, PGAM1, GET3, TRA2B, MED25, MTCH2, MYH9, TSEN2, YEATS4, RUNX2, TAMM41, NFRKB, FAF2, SYVN1, GFPT1, UTP23, MTERF3, TAFAZZIN, HNRNPA2B1,
ACLY, PMS1, NAMPT, KLHDC3, MRPL43, BCL2, MRPL48, TELO2, LMO2, SPTLC2, NDUFS2, CAD, PSMG2, THAP11, NAA25, MRPL11, MRPL9, MIOS, MDM4, DPY30, NDUFB7, NDUFC2, MRPL58, MBNL1, COQ2,
LLPH, MED15, CDAN1, MRPS18A, NDUFA13, ATAD5, DLST, COX20, EPN1, HIRA, MRPS22, MRPL37, DNAJC11, NSUN4, RASA4B, AURKAIP1, MRPS28, STN1, FARS2, BMI1, POLR1E, BAZ1B, PAPOLA, IL9R, KRTAP9-2,
MRPL10, MRPL35, MRPL14, SCGB1C1, TADA2B, NDUFA9, NELFE, KRTAP4-8, TAF5, SLC20A1, MRPL38, SS18, NDUFC1, MTPAP, PSMG1, ARHGEF35, ATP5PF, MRPS31, PPP2CA, HSPD1, EXOC5, PQBP1, PTBP1, MRPL46, SINHCAF,
MTO1, E4F1, SYNCRIP, RFK, RANBP3, UQCRC1, MTFMT, ATL2, IDI1, DYRK1A, INTS10, UMPS, TFB2M, VPS37A, GNB1L, NDUFB4, ATP1B3, COX18, MCL1, KRTAP10-9, MRPL42, CAMLG, EP300, ISCA1, CDIN1,
DHPS, BRD8, EIF4E2, ZNHIT6, MRPL20, MEN1, PDSS1, UQCRC2, MRPL57, RAD9A, ACSL4, LRP8, VMA12, COG1, PSG2, HSD17B10, SUZ12, PRAMEF11, UQCRQ, COG3, TCERG1, CFAP20, LRPPRC, SNRNP48, C12orf75,
ZNHIT1, ALAS1, HUWE1, FNTB, CRIPTO, KMT2D, SLC7A5, MRPL55, RHOA, MRPS5, KDM1A, DNLZ, KRT81, MRPS18C, WDR7, MAP2K2, CFL1, GCSH, COX4I1, MED12, NDUFS1, HGS, ORC5, PSMC5, OLA1,
SMS, GOT2, MTHFD1, TSC2, MRPL16, SETD1B, AHR, NMT1, RBSN, NDUFAF7, NRBF2, FPGS, CEBPA, AHCYL1, DICER1, CTDNEP1, H2AC12, UBE2S, SUPT20H, GTPBP8, CPOX, KDM5C, TRIM73, NDUFA1, COX11,
PTPN7, PDSS2, SUPT7L, FAM168A, H2BC12, SHQ1, TPI1, COXFA4, VPS16, MRGBP, RMI1, LDB1, MRPL54, ISY1-RAB43, E2F3, TFDP1, PTMA, NOLC1, NGRN, BRPF1, MTG1, RTRAF, DHX33, PPM1D, WDR55,
SSBP1, STK11, SPAST, CHCHD1, CITED2, XCL1, NELFA, ZNF574, NDUFS5, DAXX, LIAS, PARS2, EIF4G1, KRTAP9-6, MRPS12, CHORDC1, MRPS16, RNF103-CHMP3, DROSHA, OGDH, NDUFV1, ODR4, RNF4, SLIRP, MRPL23,
CCNC, POTEG, MAD2L1BP, YARS2, MARS2, USP1, SDHD, COX6B1, MARCHF5, CYCS, COX7C, TRPM7, SEPSECS, MRPS33, TSEN54, NEK1, TTC4, MRPS26, WDR48, AMD1, SCAP, NDUFA11, SLC38A2, MRPL39, NDUFA8,
KAT2A, DNAJA1, GAPDH, CNOT1, ALG13, CCDC86, MEF2D, ZMYND8, LCE2B, MAU2, SUMO2, KDM2A, POLR2M, METTL15, RPL22L1, ISCA2, XAGE3, EXOC2, TEN1, COG8, PTPA, MDM2, GET1, TTF2, COG4,
MRPL40, XRCC3, LYL1, MRPS11, ARFRP1, CDS2, DHODH, SLC39A10, TSPY1, DNAAF10, CHCHD3, PSTK, MRPL21, WNK1, ZNF486, MRPL17, NDUFA5, PPIL1, UBE2J2, RER1, GABPB1, SRSF6, IFNA1, MED24, FECH,
VMA21, CAB39, USP7, MORF4L1, SDHB, KMT2B, AFDN, LIMS4, MVD, MED26, PLA2G10, MRM3, LEO1, RTN4IP1, API5, NDUFB6, RTEL1, ZRSR2, SLC4A7, USP36, EEF1G, XRCC2, YWHAE, CCAR1, ATP5PB,
HSP90B1, TMX2, MUC20, ACAD9, MRPS30, DNAJC9, IFNA21, ARHGAP11A, NDUFA6, NDUFA3, ATXN7L3, SLC25A5, H2AC11, H2BC21, HUS1, MNAT1, NDUFB2, LSM12, CBFB, ATP5PD, NDUFB8, FAM25A, PCGF1, IRF8, H2BC5,
PSIP1, TOMM70, MRPL1, EED, EXOC1, PGS1, MYB, COX6C, MBTPS1, COX5B, MED23, ENO1, NDUFS8, MED19, YIPF5, GFER, UROD, DYNLL1, DMAC1, CCNL1, MRPL44, UQCR10, CLASRP, AIRIM, BARD1,
TOE1, MRPL41, LIG1, NDUFAF1, ATMIN, COX5A, DPF2, TAF6L, MRPS34, RRAGA, MYL12A, TADA1, FBXO7, NDUFS7, SEPHS2, FIS1, NDUFAB1, YTHDF2, COA5, MRPL19, MRPS25, NUDCD3, SETDB1, POT1, AARS2,
TUFM, CHD1, CCDC144A, ZEB2, DLD, FAR2, NUMA1, ARID3A, MTG2, GTF3C3, ATP5F1C, MRPL50, SUPT4H1, PSG5, MAP1LC3B, NSMCE3, ATP5F1B, KMT2A, SLC25A26, QRSL1, MRPL28, TEFM, TFAM, MRPS2, NDUFS3,
STAG2, CTPS1, GLE1, SSX5, UQCRH, TYMS, VCF2, FAM50A, MRPL45, MSTO1, DDX28, SARS2, MRPL27, PI4KB, CMC1, NIPBL, IMMT
